# PMC8038777 F2

Organism: Homo sapiens
Source: Enrichr library PFOCR Pathways 2023
Set type: genes read from a pathway figure of a published paper
Resource: https://pfocr.wikipathways.org/

Genes (11):
CCL11 IFNG CCL24 S100A9 ARG1 CCL3 CXCL1 CCL4 TNF IL25 CCL15

Study: PMC8038777
